Organism: Homo sapiens
Source: Harmonizome dataset Pathway Commons Protein-Protein Interactions
Set type: interacting protein
Association: protein-protein associations from low-throughput or high-throughput protein-protein interaction data
Measurement: association by data aggregation

Genes (22):
- ADORA1 (adenosine A1 receptor)
- CYTH2 (cytohesin 2)
- EFNB2 (ephrin B2)
- GAPDH (glyceraldehyde-3-phosphate dehydrogenase)
- GPRASP1 (G protein-coupled receptor associated sorting protein 1)
- GRK2 (G protein-coupled receptor kinase 2)
- GRK3 (G protein-coupled receptor kinase 3)
- GRK4 (G protein-coupled receptor kinase 4)
- GRK5 (G protein-coupled receptor kinase 5)
- GRK6 (G protein-coupled receptor kinase 6)
- GRK7 (G protein-coupled receptor kinase 7)
- HOMER1 (homer scaffold protein 1)
- HOMER2 (homer scaffold protein 2)
- HTT (huntingtin)
- ITPR1 (inositol 1,4,5-trisphosphate receptor type 1)
- KPNA1 (karyopherin subunit alpha 1)
- KPNA3 (karyopherin subunit alpha 3)
- OPTN (optineurin)
- PRKCA (protein kinase C alpha)
- TAMALIN (trafficking regulator and scaffold protein tamalin)
- TRPC1 (transient receptor potential cation channel subfamily C member 1)
- TUBB (tubulin beta class I)

Gene list: GRM1
glutamate receptor, metabotropic 1. This gene encodes a metabotropic glutamate receptor that functions by activating phospholipase C. L-glutamate is the major excitatory neurotransmitter in the central nervous system and activates both ionotropic and metabotropic glutamate receptors. Glutamatergic neurotransmission is involved in most aspects of normal brain function and can be perturbed in many neuropathologic conditions. The canonical alpha isoform of the encoded protein is a disulfide-linked homodimer whose activity is mediated by a G-protein-coupled phosphatidylinositol-calcium second messenger system. This gene may be associated with many disease states, including schizophrenia, bipolar disorder, depression, and breast cancer. Alternative splicing results in multiple transcript variants encoding different isoforms. [provided by RefSeq, May 2013] (NCBI Entrez Gene Database, 2911)
Link: http://www.ncbi.nlm.nih.gov/gene/2911
